RP11-644A8.1
Homo sapiens, miEAA, NPInter mature

microRNAs (21):
hsa-miR-15b-5p, hsa-miR-454-3p, hsa-miR-520a-5p, hsa-miR-372-3p, hsa-miR-520e-3p, hsa-miR-301a-3p, hsa-miR-302d-3p, hsa-miR-373-3p, hsa-miR-302a-3p, hsa-miR-130b-3p, hsa-miR-520b-3p, hsa-miR-4295, hsa-miR-301b-3p, hsa-miR-497-3p, hsa-miR-302b-3p, hsa-miR-3666, hsa-miR-103a-2-5p, hsa-miR-520d-5p, hsa-miR-130a-3p, hsa-miR-520c-3p, hsa-miR-302e
